Organism: Homo sapiens
Source: miEAA, NPInter mature

microRNAs (17):
hsa-miR-15a-3p, hsa-miR-15b-3p, hsa-miR-16-1-3p, hsa-miR-195-3p, hsa-miR-2054, hsa-miR-298, hsa-miR-424-3p, hsa-miR-497-3p, hsa-miR-503-5p, hsa-miR-516b-3p, hsa-miR-518a-3p, hsa-miR-518c-3p, hsa-miR-518f-3p, hsa-miR-636, hsa-miR-646, hsa-miR-653-5p, hsa-miR-93-3p

microRNA set: REC8
